stomach disease
Danio rerio, Alliance of Genome Resources disease annotations

A gastrointestinal system disease that is located in the stomach.

Identifier: DOID:76
Synonyms: gastric disease; gastric diseases; gastropathy; stomach diseases; stomach disorder
Parent terms: is a gastrointestinal system disease
Child terms with annotated genes: Zollinger-Ellison syndrome (3); functional gastric disease (6); hiatus hernia (8); gastric outlet obstruction (1); gastritis (35); Cronkhite-Canada syndrome (38); peptic ulcer disease (83); Stomach Neoplasms (322)
Further genes annotated only to more specific terms: 444
Evidence codes: IEA electronic annotation

Associated genes (12):
- kcnq1.2 (potassium voltage-gated channel, KQT-like subfamily, member 1.2): implicated via orthology, IEA based on Kcnq1 (Rno)
- tlr9 (toll-like receptor 9): implicated via orthology, IEA based on TLR9 (Hsa)
- cdkn1a (cyclin dependent kinase inhibitor 1A): marker via orthology, IEA based on Cdkn1a (Rno)
- mhc2dcb (major histocompatibility complex class II DCB gene): implicated via orthology, IEA based on HLA-DQB1 (Hsa)
- calca (calcitonin related polypeptide alpha): implicated via orthology, IEA based on Calca (Rno)
- fgfr2 (fibroblast growth factor receptor 2): implicated via orthology, IEA based on FGFR2 (Hsa)
- mhc2dbb (major histocompatibility complex class II DBB gene): implicated via orthology, IEA based on HLA-DQB1 (Hsa)
- ptenb (phosphatase and tensin homolog B): marker via orthology, IEA based on Pten (Rno)
- mhc2dab (major histocompatibility complex class II DAB gene): implicated via orthology, IEA based on HLA-DQB1 (Hsa)
- ptena (phosphatase and tensin homolog A): marker via orthology, IEA based on Pten (Rno)
- mhc2dgb (major histocompatibility complex class II DGB gene): implicated via orthology, IEA based on HLA-DQB1 (Hsa)
- mhc2d8.45b1 (major histocompatibility complex class II d8.45b1): implicated via orthology, IEA based on HLA-DQB1 (Hsa)
